# PDK2

Organism: Homo sapiens
Source: Harmonizome dataset KEA Substrates of Kinases
Set type: kinase
Association: substrate-kinase associations from low-throughput or high-throughput phosphoproteomics data
Measurement: association by data aggregation

pyruvate dehydrogenase kinase, isozyme 2. This gene encodes a member of the pyruvate dehydrogenase kinase family. The encoded protein phosphorylates pyruvate dehydrogenase, down-regulating the activity of the mitochondrial pyruvate dehydrogenase complex. Overexpression of this gene may play a role in both cancer and diabetes. Alternatively spliced transcript variants encoding multiple isoforms have been observed for this gene. [provided by RefSeq, Dec 2010] (NCBI Entrez Gene Database, 5164)

Genes (5):
- CTTN (cortactin)
- PDHA1 (pyruvate dehydrogenase E1 subunit alpha 1)
- PDHA2 (pyruvate dehydrogenase E1 subunit alpha 2)
- PDK1 (pyruvate dehydrogenase kinase 1)
- SGK1 (serum/glucocorticoid regulated kinase 1)

Link: http://www.ncbi.nlm.nih.gov/gene/5164
